Organism: Homo sapiens
Source: miEAA, GO Annotations indirect mature

microRNAs (63):
hsa-let-7b-5p, hsa-miR-122-5p, hsa-miR-1224-3p, hsa-miR-1225-3p, hsa-miR-1260a, hsa-miR-1260b, hsa-miR-1267, hsa-miR-128-3p, hsa-miR-1343-5p, hsa-miR-136-5p, hsa-miR-143-5p, hsa-miR-147a, hsa-miR-1908-5p, hsa-miR-212-5p, hsa-miR-221-3p, hsa-miR-26b-5p, hsa-miR-3135b, hsa-miR-3141, hsa-miR-3150a-3p, hsa-miR-3175, hsa-miR-331-3p, hsa-miR-3652, hsa-miR-367-5p, hsa-miR-3679-3p, hsa-miR-375-3p,
hsa-miR-3943, hsa-miR-3974, hsa-miR-409-3p, hsa-miR-4292, hsa-miR-432-5p, hsa-miR-4423-5p, hsa-miR-4430, hsa-miR-4433a-5p, hsa-miR-4539, hsa-miR-4652-3p, hsa-miR-4667-5p, hsa-miR-4691-5p, hsa-miR-4700-5p, hsa-miR-504-3p, hsa-miR-505-5p, hsa-miR-5090, hsa-miR-5196-3p, hsa-miR-524-3p, hsa-miR-525-3p, hsa-miR-541-5p, hsa-miR-615-3p, hsa-miR-6501-5p, hsa-miR-663a, hsa-miR-6763-5p, hsa-miR-6775-5p,
hsa-miR-6787-5p, hsa-miR-6791-5p, hsa-miR-6792-3p, hsa-miR-6799-5p, hsa-miR-6818-5p, hsa-miR-6825-5p, hsa-miR-6826-3p, hsa-miR-6852-5p, hsa-miR-744-3p, hsa-miR-744-5p, hsa-miR-8089, hsa-miR-92a-3p, hsa-miR-939-5p

microRNA set: dense core granule priming (GO:0061789)
